# StemCell_Komor05_52genes

Organism: Homo sapiens
Source: GeneSigDB
Tissue: Stem Cell
Study organism: Human
Platform: affy_U133A
Source paper: PMID 15955831, Table71

Table 7. Genes that are predictive for the lineages of human in vitro–differentiating hematopoietic cells (see Fig. 4)

Genes (51):
- CMAS (cytidine monophosphate N-acetylneuraminic acid synthetase)
- ECSIT (ECSIT signaling integrator)
- ARF3 (ARF GTPase 3)
- PRKD3 (protein kinase D3)
- MRPS30 (mitochondrial ribosomal protein S30)
- STK24 (serine/threonine kinase 24)
- GOLGB1 (golgin B1)
- PPIP5K2 (diphosphoinositol pentakisphosphate kinase 2)
- SCAMP1 (secretory carrier membrane protein 1)
- SLC38A2 (solute carrier family 38 member 2)
- GINS3 (GINS complex subunit 3)
- IL23A (interleukin 23 subunit alpha)
- RAD54B (RAD54 homolog B)
- ECI1 (enoyl-CoA delta isomerase 1)
- ACTN1 (actinin alpha 1)
- TOP2B (DNA topoisomerase II beta)
- ROCK1 (Rho associated coiled-coil containing protein kinase 1)
- APPL2 (adaptor protein, phosphotyrosine interacting with PH domain and leucine zipper 2)
- XPOT (exportin for tRNA)
- RAD51 (RAD51 recombinase)
- REXO2 (RNA exonuclease 2)
- TNFRSF25 (TNF receptor superfamily member 25)
- RHAG (Rh associated glycoprotein)
- NSD1 (nuclear receptor binding SET domain protein 1)
- AC026703.1
- ARMC8 (armadillo repeat containing 8)
- WDR47 (WD repeat domain 47)
- EXOSC8 (exosome component 8)
- CREBL2 (cAMP responsive element binding protein like 2)
- HTRA2 (HtrA serine peptidase 2)
- SLC27A2 (solute carrier family 27 member 2)
- EWSR1 (EWS RNA binding protein 1)
- ABI2 (abl interactor 2)
- CCRL2 (C-C motif chemokine receptor like 2)
- SPRY2 (sprouty RTK signaling antagonist 2)
- FKBP11 (FKBP prolyl isomerase 11)
- CBY1 (chibby 1, beta catenin antagonist)
- PXDN (peroxidasin)
- PDE4B (phosphodiesterase 4B)
- HADH (hydroxyacyl-CoA dehydrogenase)
- IGHG3 (immunoglobulin heavy constant gamma 3 (G3m marker))
- DCTN4 (dynactin subunit 4)
- SLC25A36 (solute carrier family 25 member 36)
- IFT57 (intraflagellar transport 57)
- TBC1D9B (TBC1 domain family member 9B)
- HGF (hepatocyte growth factor)
- MCAT (malonyl-CoA-acyl carrier protein transacylase)
- DNAJA3 (DnaJ heat shock protein family (Hsp40) member A3)
- DENND10 (DENN domain containing 10)
- CENPN (centromere protein N)
- JARID2 (jumonji and AT-rich interaction domain containing 2)
